Uniparental disomy of 13
Homo sapiens, Enrichr library Rare Diseases AutoRIF Gene Lists

Set type: genes associated with a disease
Resource: https://amp.pharm.mssm.edu/geneshot/

Genes (154):
CAPN10, MKRN3, CD79B, HLA-A, IGF2, WT1, CD79A, PRAME, HPS1, PML, PARVA, MYC, KCNJ11, FGR, ACP3, DAOA, SNURF, PDE10A, PRKN, CDKN2A, NTRK1, MAP2, UBC, MYCN, HTT,
FOXF1, CIT, KCNRG, NIPA1, AGT, GJB2, PPM1E, CHIA, NPHP3, DLEU1, ATP10A, OCA2, PTEN, TRAF4, RUNX1, PRG4, JAK2, MYOM2, FAS, MOS, COPG2, ZAP70, LAMC2, FAF1, RB1,
LRP1B, TRIM37, FLT3, MSN, CDKN2C, APP, ABCA12, KCNQ1, PAX7, MAGEL2, CTNNB1, PERP, ZNF280A, TET2, BCL2, PTPRD, CPM, LAMB3, APOB, CRYBG1, MYD88, SIX3, ALMS1, SNRPF, EGFR,
INA, POR, GNAS, IGFBP3, GABRB3, IGFBP1, EFS, GABRA5, BCR, NOS2, ANKRD11, PGR, ATM, SP1, ASAH1, NEDD8, MOK, FOXP2, HTR2A, CBL, TRAF3, CTCF, QKI, ESRP1, LAMA3,
CCND1, MEST, KIT, RHO, NEK8, SACS, MBP, CDK4, KIAA1549, NDN, ABCA4, DLEU7, STS, CEBPA, BDNF, SHH, HBA1, GALE, BRAF, VPS13B, PTER, AGXT, UBE3A, SP100, CD34,
TNF, BCL2L11, CDKN1C, AMER1, GPBAR1, HP, POLDIP2, ZIC2, SRY, RARA, GRB10, GALT, CEL, PLA2G6, TRIM13, TP53, ABCC8, SUOX, AMH, SIRPA, PACRG, DLK1, MDM2, GJC2, EZH2,
SNRPN, PPM1D, ASXL1, CDKN1A
